# ZNF850 (zinc finger protein 850)

Organism: Homo sapiens
Source: ChEA3 tissue library, urinary
Content: genes co-expressed with the factor in samples of this tissue

Co-expressed genes (300):
ZNF724, ZNF829, ZFP82, ZNF99, ZNF234, ZNF283, AC074019.2, MSS51, PDCD6IPP2, ZNF8, RP11-444E17.6, ZIM3, IRGQ, CICP5, ZNF714, NUDT19, ZNF382, RP11-296E7.1, POM121L14P, ZNF169, MORN3, RP11-428G5.7, ASB11, KCNJ14, ZNF483,
ZNF90P3, SPATA21, CYP3A43, LA16C-431H6.6, DSTYK, ZNF716, RP11-849F2.7, AL354828.1, LSM11, BEND2, DMBT1L1, CTRC, MTPAP, SLC60A2, ZNF639, RP11-2I17.1, CRX, MDS2, CNBD2, ART3, OR1AB1P, CA6, PSPN, P2RX5-TAX1BP3, GDF5-AS1,
TSLIG3C, ZNF268, CENPL, CTD-2547L16.3, COG8, ZNF329, CCL16, NOL9, ZNF568, ZNF70, ANKLE2, IZUMO2, CTD-2501B8.1, IZUMO1, MKRN9P, NRDE2, ZNF230, NT5DC3, LINC02210, OPA3, C17orf75, TYW5, CYP51A1P2, ABC7-42404400C24.1, PHLPP2,
TMPRSS7, ZNF620, ZBTB8A, AC105339.1, CACNA1A, VENTXP4, ZNF383, AC136289.1, PUS1, FRRS1L, ZBTB25, DNAJC5B, UBXN2A, CA5A, SUV39H2, DFFB, SCO1, PRR23C, FBXW2, AL049794.1, GABPB2, METTL2B, ZNF766, RP11-209M4.1, PROSER3,
BRI3BP, RP11-333E13.4, CIMIP5, RPP14, CHST5, FAM227A, ATP6V0A2, IBA57, COX6B2, FBXL18, MTX3, ZBTB3, PDE12, AGO3, DUSP28, LAT2, ZNF713, TUBGCP4, TRMT10B, NLRP12, ZBTB8B, RP11-266I3.1, ZNF765, CTD-2192J16.17, GOSR1,
MAPKAPK5, AC111200.2, ZNF445, TLCD2, CDHR4, GFI1B, TAF8, AL353898.1, SMYD4, AMD1P4, TOR1AIP2, DRAXIN, SCAND2P, NEU3, BCL2L14, ZNF273, CIROZ, CHST12, ZNF431, TSPAN10, TRAPPC2, RP5-859M6.1, TRIM59, SLC30A10, TNFRSF9,
AP5S1, ZNF557, SCAI, FCAR, TRIM73, BCAS4, RSPH10B2, UQCRHL, RP11-77H9.1, TCEANC, SPRYD4, NKAP, RP11-570L14.1, RP11-286N22.8, RBM28, EXOSC6, RPS6P20, ZNF891, IDO2, MTND2P12, RP13-130D24.1, CTC-455F18.3, AP006285.1, AP006285.2, MRPS17P1,
TCEANC2, AP1M1, GPN2, ZFP30, FCRL2, ZNF549, ZNF793, DCAF4L1, ARHGAP42P5, AP4S1, SAR1B, FLJ42102, HMGB1P8, SLC36A3, MPLKIP, OPRD1, MTO1, HINT3, SPACA9, HINFP, LRRC58, STKLD1, PCDHA10, DZANK1, PSMG4,
OTUD6A, GEMIN6, SLC35E3, IL40, DNAH2, LRIG2, CPSF2, PTGES3L, ZNF584, ST3GAL2, RAD51D, PLA2G2C, RP5-961K14.2, SAG, GMEB1, C19orf47, TBC1D27P, GATD1, FBXL20, STMND1, GPR82, UMPS, YIPF4, ZNF556, POMK,
RPS6KA5, TBXA2R, CTD-3006G17.2, ADAM29, GPR12, DNAAF1, CD300LG, ZNF674, DAPK2, PANO1, PRR27, CABP4, ADGRD2, ASB18, FAAP24, PMCHL1, C3orf62, TMEM192, RPL14P1, FAM221A, TMEM266, PADI4, YWHAQP5, CTD-2521M24.4, HAMP,
METTL16, TRIM72, AC083899.1, DNAJC24, CEP76, RP11-229P13.2, PBOV1, RNFT2, ZNF492, RP11-1016B18.1, RP11-270M14.1, EMC3-AS1, TRIM41, NOM1, EIF3EP2, GTF2IP11, RPL7L1, ZNF530, LETM2, C1orf167, AACS, ZNF843, TTLL10, TRPC5, ETF1P2,
ZNF419, SLFNL1, RP13-198D9.4, FBXO43, CFAP300, C5AR2, HAUS3, RDH13, TERB1, PRXL2C, DAND5, ATP1B4, OTUD3, KIAA1958, ESCO2, PTCD1, ZDHHC24, C9orf85, RP11-473P24.2, MDM4, AL360294.1, ORAI2, RABGGTB, ZNF567, CEACAM8
